Organism: Homo sapiens
Source: DisGeNET, all sources
Class: Disease or Syndrome

Score 0.3 or more (2):
- FXYD2 (FXYD domain containing ion transport regulator 2)
- HNF1B (HNF1 homeobox B)

Score 0.1 to 0.3 (6):
CLDN16, CLDN19, ATP1A1, SLC12A3, IFT122, FXYD6-FXYD2

Score below 0.1, mostly text-mined (2):
PCBD1, TRPM6

Disease: Hypomagnesemia 2, renal
UMLS: C1835171
